Gene list: MHC class II protein complex
Species: Homo sapiens
Database: Enrichr library Jensen COMPARTMENTS
Set type: proteins located in a subcellular compartment
Resource: http://compartments.jensenlab.org/

Genes (10):
- CD74 (CD74 molecule)
- HLA-DMA (major histocompatibility complex, class II, DM alpha)
- HLA-DMB (major histocompatibility complex, class II, DM beta)
- HLA-DOA (major histocompatibility complex, class II, DO alpha)
- HLA-DOB (major histocompatibility complex, class II, DO beta)
- HLA-DPA1 (major histocompatibility complex, class II, DP alpha 1)
- HLA-DQA2 (major histocompatibility complex, class II, DQ alpha 2)
- HLA-DRA (major histocompatibility complex, class II, DR alpha)
- HLA-DRB1 (major histocompatibility complex, class II, DR beta 1)
- HLA-DRB5 (major histocompatibility complex, class II, DR beta 5)
